Organism: Rattus norvegicus
Source: Gene Ontology annotations
Aspect: biological process
Evidence codes: IBA biological aspect of ancestor; IEA electronic annotation; IMP mutant phenotype; ISO sequence orthology; ISS sequence or structural similarity

Genes annotated directly (17):
- Cbs (cystathionine beta synthase): acts upstream of or within, ISO
- Cops5 (COP9 signalosome subunit 5): involved in, IEA; ISO
- Ephb1 (Eph receptor B1): involved in, ISS; IEA; ISO
- F2rl1 (F2R like trypsin receptor 1): involved in, ISS; IEA; ISO
- Grik2 (glutamate ionotropic receptor kainate type subunit 2): involved in, IMP PMID:11152698
- Igf1r (insulin-like growth factor 1 receptor): involved in, ISS; IBA; ISO
- Mapk8ip1 (mitogen-activated protein kinase 8 interacting protein 1): involved in, IEA; ISS; ISO
- Mapk8ip2 (mitogen-activated protein kinase 8 interacting protein 2): involved in, IEA; ISO
- Mapk8ip3 (mitogen-activated protein kinase 8 interacting protein 3): involved in, IEA; ISO
- Mapk9 (mitogen-activated protein kinase 9): involved in, IMP PMID:17348686
- Mdfic (MyoD family inhibitor domain containing): involved in, IBA; IEA; ISO
- Mdfic2 (MyoD family inhibitor domain containing 2): involved in, IBA
- Rapgef1 (Rap guanine nucleotide exchange factor 1): involved in, IMP PMID:10811109
- Sh3rf2 (SH3 domain containing ring finger 2): involved in, IEA
- Tnxb (tenascin XB): acts upstream of or within, ISO
- Traf2 (Tnf receptor-associated factor 2): acts upstream of or within, ISO | involved in, IEA
- Ulk4 (unc-51 like kinase 4): acts upstream of or within, ISO

Genes annotated directly: involved in, ISO (5):
Phlpp1, Rap2a, Zfp110, Map4k4, Mdfi

Shown not to apply (1):
- Tgfbr3 (transforming growth factor beta receptor 3): involved in, ISO

Further genes annotated to more specific terms (133):
Ern1, Ccn2, Traf4, Pja2, Ccl21, Map3k11, Tirap, Il1b, Irak1, Itch, Wnt5a, Ripk1, Serpinf2, App, Tlr4, Tnik, Gadd45b, Nrg1, Cyld, Taok2, Ceacam1, Dusp22, Dusp10, Gadd45g, Rnf13,
Tnfrsf11a, Fgf19, Map3k7, Wnt16, Mecom, Ncor1, Il3, Fzd10, Gps2, Axin1, Nod2, Marveld3, Slamf1, Sh3rf1, Hmgb1, Fktn, Mfhas1, Sh3rf3, Ager, Dkk1, Mturn, Hras, Map2k7, Trpv4, Erbb3,
Edar, Tnfrsf19, Fcgr2b, Ccl19, Sirpa, Fgd4, Tpd52l1, Tlr3, Naip6, Pycard, Dab2, Dixdc1, Sfrp4, Rgs2, Hipk2, Hdac3, Wnt7b, Cd27, Cdc42, Zmynd11, Xiap, Ripk2, Ltbr, Aida, Map3k10,
Traf6, Mir92a1, Dab2ip, Birc7, Zfp622, Mbip, Gstp1, Myd88, Ptpn1, Myoc, Pafah1b1, Mir92a2, Prmt1, Akt1, Card9, Gadd45a, Dact1, Mapkbp1, Crk, Dnaja1, Flt4, Tnf, Map3k5, Ptk2b, Klhl31,
Rassf2, Taok3, Tnfsf11, Map3k1, Pdcd4, Taok1, Tlr9, Plcb1, Mink1, Nod1, Edn1, Prkn, Ern2, Nrk, Trib1, Nr2c2, Rb1cc1, Erbb2, Il1a, Per1, Eda2r, Wnt7a, Ccdc88c, Men1, Map4k2,
Cracr2a, Stk3, Unc5cl, Dusp3, Epha4, Dvl2, Map2k4, Dvl3

GO term: regulation of JNK cascade
Any process that modulates the frequency, rate or extent of signal transduction mediated by the JNK cascade.
Identifier: GO:0046328
Parent terms: is a regulation of MAPK cascade
Regulates: regulates JNK cascade
Child terms with annotated genes: negative regulation of JNK cascade (32); positive regulation of JNK cascade (111)
